GO0097105 presynaptic membrane assembly
Mus musculus, miEAA, miRWalk GO mature

microRNAs (25):
- mmu-let-7b-5p
- mmu-miR-136-5p
- mmu-miR-149-5p
- mmu-miR-15a-5p
- mmu-miR-17-5p
- mmu-miR-181a-5p
- mmu-miR-18a-5p
- mmu-miR-190a-5p
- mmu-miR-19b-3p
- mmu-miR-205-5p
- mmu-miR-20a-5p
- mmu-miR-214-3p
- mmu-miR-216a-5p
- mmu-miR-217-5p
- mmu-miR-21a-5p
- mmu-miR-26a-5p
- mmu-miR-30e-5p
- mmu-miR-324-3p
- mmu-miR-340-5p
- mmu-miR-34b-5p
- mmu-miR-486a-5p
- mmu-miR-541-5p
- mmu-miR-758-3p
- mmu-miR-7b-5p
- mmu-miR-9-5p
